short-chain carboxylesterase activity
Rattus norvegicus, Gene Ontology annotations

Catalysis of the reaction: a carboxylic ester + H2O = an alcohol + a carboxylic anion, where the carboxylic chain has 8 or fewer carbon atoms.

Identifier: GO:0034338
Parent terms: is a carboxylic ester hydrolase activity
Child terms with annotated genes: acetylesterase activity (7)
Aspect: molecular function
Evidence codes: IBA biological aspect of ancestor

Genes annotated directly (1):
- Abhd15 (abhydrolase domain containing 15): enables, IBA

Further genes annotated to more specific terms (7):
- Abhd1 (abhydrolase domain containing 1)
- Cel (carboxyl ester lipase)
- Siae (sialic acid acetylesterase)
- Abhd3 (abhydrolase domain containing 3, phospholipase)
- Abhd2 (abhydrolase domain containing 2, acylglycerol lipase)
- Lipc (lipase C, hepatic type)
- Aadac (arylacetamide deacetylase)
